Organism: Homo sapiens
Source: miEAA, NPInter mature

microRNAs (6):
hsa-miR-330-3p, hsa-miR-212-5p, hsa-miR-1306-3p, hsa-miR-331-3p, hsa-miR-744-3p, hsa-miR-326

microRNA set: METTL22
